GO term: regulation of DNA replication
Species: Candidozyma auris
Database: Gene Ontology annotations
Description: Any process that modulates the frequency, rate or extent of DNA replication.
Identifier: GO:0006275
Parent terms: is a regulation of DNA metabolic process
Regulates: regulates DNA replication
Child terms with annotated genes: negative regulation of DNA replication (2); positive regulation of DNA replication (5); regulation of DNA-templated DNA replication (6)
Aspect: biological process
Evidence codes: IEA electronic annotation

Genes annotated directly: acts upstream of or within, IEA (4):
- CJI97_005323
- B9J08_004714
- CJI97_004737
- B9J08_005241

Further genes annotated to more specific terms (6):
- B9J08_001075
- B9J08_001764
- B9J08_002497
- B9J08_003937
- B9J08_005013
- MEC1 (protein kinase MEC1)
